Organism: Danio rerio
Source: Alliance of Genome Resources curated wild-type expression
Aspect: zebrafish anatomy
Further genes annotated only to more specific terms: 587

Genes expressed here (242):
- anp32b: (Pharyngula:Prim-5, RNA in situ); (Segmentation:26+ somites, RNA in situ); 1 more
- ildr1a: (Pharyngula:Prim-25, RNA in situ); (Pharyngula:Prim-15, RNA in situ); 5 more
- siah1: (Segmentation:20-25 somites, RNA in situ); (Segmentation:26+ somites, RNA in situ); 1 more
- wif1: (Pharyngula:Prim-25, RNA in situ); (Segmentation:20-25 somites, RNA in situ); 3 more
- hoxc8a: (Pharyngula:Prim-25, RNA in situ); (Segmentation:20-25 somites, RNA in situ); 3 more
- arhgap17a: (Pharyngula:Prim-15, RNA in situ); (Pharyngula:Prim-25, RNA in situ); 3 more
- arcn1b: (Hatching:Long-pec, RNA in situ); (Pharyngula:High-pec, RNA in situ)
- prkaa1: (Segmentation:20-25 somites, RNA in situ); (Segmentation:26+ somites, RNA in situ); 1 more
- mfsd6b (major facilitator superfamily domain containing 6b): (Pharyngula:Prim-5, RNA in situ); (Pharyngula:Prim-15, RNA in situ); 6 more
- stox1: (Pharyngula:High-pec, RNA in situ); (Hatching:Long-pec, RNA in situ)
- dnase1l4.1: (Segmentation:26+ somites, RNA in situ); (Segmentation:20-25 somites, RNA in situ); 3 more
- wnt11: (Pharyngula:Prim-25, RNA in situ); (Pharyngula:Prim-15, RNA in situ)
- khdrbs1a: (Larval:Day 5, RNA in situ); (Larval:Protruding-mouth, RNA in situ); 3 more
- bmp4: (Pharyngula:Prim-5, RNA in situ); (Segmentation:26+ somites, RNA in situ); 3 more
- id:ibd3148: (Pharyngula:Prim-5, RNA in situ)
- cdkn1ca: (Segmentation:20-25 somites, RNA in situ); (Pharyngula:Prim-5, RNA in situ); 1 more
- stxbp2: (Pharyngula:Prim-15, RNA in situ); (Pharyngula:Prim-25, RNA in situ)
- dachd: (Pharyngula:Prim-5, RNA in situ); (Segmentation:20-25 somites, RNA in situ); 1 more
- soul2: (Pharyngula:Prim-15, RNA in situ); (Pharyngula:High-pec, RNA in situ); 5 more
- txnrd3: (Hatching:Long-pec, RNA in situ); (Pharyngula:High-pec, RNA in situ); 2 more
- jupa: (Pharyngula:High-pec, RNA in situ); (Hatching:Long-pec, RNA in situ); 3 more
- prdm1a: (Larval:Day 5, RNA in situ) PMID:15623803
- eya2: (Segmentation:26+ somites, RNA in situ); (Pharyngula:Prim-5, RNA in situ); 3 more
- ptbp1b: (Segmentation:20-25 somites, RNA in situ); (Hatching:Long-pec, RNA in situ); 5 more
- ppdpfa: (Pharyngula:High-pec, RNA in situ); (Hatching:Long-pec, RNA in situ)
- dcbld1: (Pharyngula:Prim-5, RNA in situ); (Hatching:Long-pec, RNA in situ); 5 more
- ackr3b (atypical chemokine receptor 3b): (Pharyngula:Prim-15, RNA in situ); (Segmentation:26+ somites, RNA in situ); 3 more
- scn8ab: (Hatching:Pec-fin, RNA in situ) PMID:16615064
- mvp: (Pharyngula:High-pec, RNA in situ); (Hatching:Long-pec, RNA in situ)
- stmn1a: (Hatching:Long-pec, RNA in situ); (Pharyngula:Prim-5, RNA in situ); 3 more
- vtg3: (Pharyngula:High-pec, RNA in situ); (Hatching:Long-pec, RNA in situ)
- f11r.1 (F11 receptor, tandem duplicate 1): (Segmentation:26+ somites, RNA in situ); (Pharyngula:Prim-25, RNA in situ); 3 more
- anos1a: (Pharyngula:High-pec, RNA in situ); (Pharyngula:Prim-25, RNA in situ); 5 more
- jun: (Pharyngula:Prim-5, RNA in situ); (Segmentation:20-25 somites, RNA in situ); 3 more
- otop1: (Larval:Day 5, RNA in situ) PMID:15581873
- kirrel2: (Pharyngula:Prim-15, RNA in situ); (Segmentation:26+ somites, RNA in situ); 3 more
- irf2bp2a: (Pharyngula:Prim-25, RNA in situ); (Pharyngula:Prim-15, RNA in situ)
- kctd15a: (Segmentation:20-25 somites, RNA in situ); (Pharyngula:Prim-15, RNA in situ); 3 more
- gstp1.2: (Pharyngula:High-pec, RNA in situ); (Hatching:Long-pec, RNA in situ)
- jpt2: (Pharyngula:Prim-15, RNA in situ); (Pharyngula:Prim-25, RNA in situ)
- mbpa: (Hatching:Long-pec, RNA in situ); (Pharyngula:High-pec, RNA in situ)
- sec61a1a: (Pharyngula:High-pec, RNA in situ); (Hatching:Long-pec, RNA in situ)
- mical2b: (Pharyngula:Prim-5, RNA in situ); (Hatching:Long-pec, RNA in situ); 5 more
- sox21a: (Pharyngula:Prim-25, RNA in situ); (Pharyngula:Prim-15, RNA in situ); 2 more
- calm2a: (Hatching:Long-pec, RNA in situ); (Pharyngula:High-pec, RNA in situ)
- vgll4l: (Segmentation:26+ somites, RNA in situ); (Pharyngula:Prim-15, RNA in situ); 4 more
- rspo3: (Segmentation:20-25 somites, RNA in situ); (Pharyngula:Prim-5, RNA in situ); 1 more
- agrn: (Segmentation:20-25 somites, RNA in situ); (Pharyngula:Prim-5, RNA in situ); 3 more
- pacsin3: (Hatching:Long-pec, RNA in situ); (Pharyngula:High-pec, RNA in situ)
- cldnb: (Pharyngula:Prim-15, RNA in situ); (Pharyngula:Prim-25, RNA in situ); 6 more
- hoxb6a: (Hatching:Long-pec, RNA in situ); (Segmentation:20-25 somites, RNA in situ); 5 more
- atp1b1a (ATPase Na+/K+ transporting subunit beta 1a): (Hatching:Long-pec, RNA in situ); (Pharyngula:High-pec, RNA in situ)
- shisa2a: (Pharyngula:High-pec, RNA in situ); (Segmentation:20-25 somites, RNA in situ); 3 more
- khdrbs1b: (Pharyngula:Prim-5, RNA in situ); (Segmentation:26+ somites, RNA in situ); 1 more
- wu:fc18c07: (Pharyngula:Prim-25, RNA in situ); (Larval:Protruding-mouth, RNA in situ); 2 more
- krt18b: (Segmentation:20-25 somites, RNA in situ); (Larval:Day 5, RNA in situ); 6 more
- spry4: (Segmentation:26+ somites, RNA in situ); (Pharyngula:Prim-5, RNA in situ); 1 more
- neurod1: (Segmentation:14-19 somites, RNA in situ) PMID:9733104
- cxcl12a: (Pharyngula:Prim-5, RNA in situ) PMID:27088892
- lgmn: (Pharyngula:Prim-5, RNA in situ); (Segmentation:26+ somites, RNA in situ); 1 more
- arhgef7b: (Pharyngula:Prim-25, RNA in situ); (Pharyngula:Prim-5, RNA in situ); 5 more
- cpm: (Pharyngula:Prim-25, RNA in situ); (Pharyngula:Prim-5, RNA in situ); 5 more
- stat3: (Hatching:Long-pec, RNA in situ); (Pharyngula:High-pec, RNA in situ); 1 more
- stm: (Pharyngula:Prim-15, RNA in situ); (Pharyngula:Prim-25, RNA in situ)
- gclc: (Pharyngula:High-pec, RNA in situ); (Hatching:Long-pec, RNA in situ); 5 more
- cd9b: (Pharyngula:High-pec, RNA in situ); (Hatching:Long-pec, RNA in situ)
- oclna: (Pharyngula:High-pec, RNA in situ); (Segmentation:26+ somites, RNA in situ); 6 more
- klf17: (Pharyngula:Prim-15, RNA in situ); (Pharyngula:Prim-25, RNA in situ)
- dnajc3a: (Hatching:Long-pec, RNA in situ); (Pharyngula:High-pec, RNA in situ)
- fuca2: (Pharyngula:Prim-25, RNA in situ); (Pharyngula:Prim-15, RNA in situ)
- lsr (lipolysis stimulated lipoprotein receptor): (Pharyngula:Prim-15, RNA in situ); (Pharyngula:Prim-5, RNA in situ); 3 more
- smtnl2: (Segmentation:20-25 somites, RNA in situ); (Pharyngula:Prim-5, RNA in situ); 1 more
- prr15la: (Pharyngula:Prim-15, RNA in situ); (Hatching:Long-pec, RNA in situ); 2 more
- atp1b2b (ATPase Na+/K+ transporting subunit beta 2b): (Pharyngula:Prim-15, RNA in situ); (Pharyngula:Prim-25, RNA in situ)
- cav1: (Pharyngula:High-pec, RNA in situ); (Hatching:Long-pec, RNA in situ)
- cct5: (Larval:Day 5, RNA in situ)
- mxra8b: (Segmentation:20-25 somites, RNA in situ); (Segmentation:26+ somites, RNA in situ); 3 more
- nfkbiab: (Segmentation:26+ somites, RNA in situ); (Larval:Day 5, RNA in situ); 6 more
- eef1a1l1: (Larval:Day 5, RNA in situ)
- idh1: (Hatching:Long-pec, RNA in situ); (Segmentation:20-25 somites, RNA in situ); 3 more
- zgc:92313: (Pharyngula:Prim-25, RNA in situ); (Pharyngula:Prim-5, RNA in situ); 5 more
- gpx1a: (Hatching:Long-pec, RNA in situ); (Pharyngula:High-pec, RNA in situ)
- rlbp1b: (Pharyngula:High-pec, RNA in situ); (Larval:Day 5, RNA in situ); 1 more
- calm1a: (Hatching:Long-pec, RNA in situ); (Pharyngula:High-pec, RNA in situ)
- phlda2: (Segmentation:26+ somites, RNA in situ); (Pharyngula:Prim-25, RNA in situ); 3 more
- sb:cb915: (Segmentation:20-25 somites, RNA in situ); (Segmentation:26+ somites, RNA in situ); 1 more
- capn1: (Hatching:Long-pec, RNA in situ); (Pharyngula:High-pec, RNA in situ)
- hacd3: (Hatching:Long-pec, RNA in situ); (Pharyngula:Prim-25, RNA in situ); 2 more
- arrdc2: (Pharyngula:Prim-5, RNA in situ); (Segmentation:20-25 somites, RNA in situ); 1 more
- ipo5: (Pharyngula:Prim-25, RNA in situ); (Pharyngula:Prim-15, RNA in situ)
- plpp2b: (Segmentation:20-25 somites, RNA in situ); (Pharyngula:Prim-5, RNA in situ); 3 more
- smc4: (Pharyngula:Prim-25, RNA in situ); (Pharyngula:Prim-15, RNA in situ)
- myo5b: (Segmentation:20-25 somites, RNA in situ); (Hatching:Long-pec, RNA in situ); 5 more
- zgc:111983: (Hatching:Long-pec, RNA in situ); (Pharyngula:High-pec, RNA in situ)
- pitpnaa: (Segmentation:26+ somites, RNA in situ); (Larval:Day 5, RNA in situ); 6 more
- rnf128a: (Hatching:Long-pec, RNA in situ); (Pharyngula:High-pec, RNA in situ); 1 more
- hs6st1a: (Pharyngula:Prim-25, RNA in situ); (Segmentation:26+ somites, RNA in situ); 3 more
- prdx5: (Pharyngula:Prim-25, RNA in situ); (Pharyngula:Prim-15, RNA in situ)
- id:ibd2170: (Pharyngula:Prim-5, RNA in situ)
- si:ch211-153b23.5: (Pharyngula:Prim-25, RNA in situ); (Pharyngula:Prim-15, RNA in situ); 2 more
- rasgef1ba: (Segmentation:26+ somites, RNA in situ); (Segmentation:20-25 somites, RNA in situ); 1 more
- rhoub: (Pharyngula:Prim-15, RNA in situ); (Pharyngula:Prim-25, RNA in situ)
- il17rd: (Pharyngula:Prim-5, RNA in situ); (Pharyngula:Prim-15, RNA in situ); 3 more
- dnmt1: (Segmentation:26+ somites, RNA in situ); (Pharyngula:Prim-5, RNA in situ); 1 more
- trim71: (Pharyngula:Prim-15, RNA in situ); (Pharyngula:Prim-25, RNA in situ)
- efnb3b: (Pharyngula:Prim-5, RNA in situ); (Segmentation:20-25 somites, RNA in situ); 1 more
- s100t: (Pharyngula:Prim-15, RNA in situ); (Segmentation:26+ somites, RNA in situ); 6 more
- spag1a: (Pharyngula:Prim-15, RNA in situ); (Pharyngula:Prim-5, RNA in situ); 3 more
- scn5lab: (Hatching:Pec-fin, RNA in situ) PMID:16615064
- pdia6: (Hatching:Long-pec, RNA in situ); (Pharyngula:High-pec, RNA in situ)
- gmppb: (Pharyngula:Prim-25, RNA in situ); (Pharyngula:Prim-15, RNA in situ); 2 more
- pabpc1b: (Larval:Day 5, RNA in situ); (Pharyngula:Prim-25, RNA in situ); 6 more
- ovol1a: (Pharyngula:High-pec, RNA in situ); (Hatching:Long-pec, RNA in situ)
- dag1 (dystroglycan 1): (Segmentation:26+ somites, RNA in situ); (Pharyngula:Prim-15, RNA in situ); 3 more
- atp2b1a: (Pharyngula:Prim-5, RNA in situ); (Pharyngula:Prim-15, RNA in situ); 7 more
- slc26a3.1: (Larval:Days 7-13, immunohistochemistry) PMID:19801433; (Larval:Day 6, immunohistochemistry) PMID:19801433
- sb:cb258: (Segmentation:20-25 somites, RNA in situ); (Pharyngula:Prim-15, RNA in situ); 5 more
- sox1a: (Segmentation:20-25 somites, RNA in situ); (Pharyngula:Prim-25, RNA in situ); 3 more
- cldn3c: (Pharyngula:Prim-15, RNA in situ); (Segmentation:26+ somites, RNA in situ); 5 more
- fosab: (Pharyngula:High-pec, RNA in situ); (Hatching:Long-pec, RNA in situ)
- hoxc6a: (Segmentation:26+ somites, RNA in situ); (Pharyngula:Prim-5, RNA in situ); 5 more
- cavin2b: (Pharyngula:High-pec, RNA in situ); (Pharyngula:Prim-15, RNA in situ); 5 more
- si:dkey-172h23.2: (Hatching:Long-pec, RNA in situ); (Pharyngula:Prim-15, RNA in situ); 5 more
- tjp3: (Pharyngula:Prim-25, RNA in situ); (Pharyngula:Prim-5, RNA in situ); 3 more
- phc2a: (Segmentation:26+ somites, RNA in situ); (Pharyngula:Prim-5, RNA in situ); 1 more
- prox1a: (Segmentation:26+ somites, RNA in situ); (Pharyngula:Prim-5, RNA in situ); 3 more
- dnajb11: (Hatching:Long-pec, RNA in situ); (Pharyngula:High-pec, RNA in situ)
- zbtb10: (Pharyngula:High-pec, RNA in situ); (Pharyngula:Prim-15, RNA in situ); 5 more
- flnba: (Pharyngula:Prim-5, RNA in situ); (Pharyngula:Prim-25, RNA in situ); 5 more
- gapdhs (glyceraldehyde-3-phosphate dehydrogenase, spermatogenic): (Pharyngula:Prim-25, RNA in situ); (Hatching:Long-pec, RNA in situ); 2 more
- pdia5: (Pharyngula:Prim-25, RNA in situ); (Pharyngula:Prim-5, RNA in situ); 3 more
- rassf7b: (Pharyngula:Prim-25, RNA in situ); (Pharyngula:Prim-15, RNA in situ); 2 more
- tlr4bb: (Pharyngula:Prim-25, RNA in situ); (Pharyngula:Prim-15, RNA in situ)
- shbg: (Segmentation:26+ somites, RNA in situ); (Segmentation:20-25 somites, RNA in situ); 1 more
- nfkbiaa: (Pharyngula:Prim-25, RNA in situ); (Pharyngula:Prim-15, RNA in situ)
- sb:cb122: (Pharyngula:High-pec, RNA in situ); (Hatching:Long-pec, RNA in situ)
- tubb4ba: (Segmentation:26+ somites, RNA in situ); (Pharyngula:Prim-15, RNA in situ); 6 more
- mxi1: (Segmentation:26+ somites, RNA in situ); (Segmentation:20-25 somites, RNA in situ); 3 more
- tekt1: (Pharyngula:Prim-15, RNA in situ); (Pharyngula:Prim-25, RNA in situ)
- msx2b: (Pharyngula:Prim-5, RNA in situ); (Segmentation:20-25 somites, RNA in situ); 3 more
- ctsk: (Pharyngula:Prim-25, RNA in situ); (Pharyngula:Prim-15, RNA in situ)
- fthl27: (Pharyngula:High-pec, RNA in situ); (Hatching:Long-pec, RNA in situ)
- nap1l1: (Pharyngula:Prim-15, RNA in situ); (Segmentation:20-25 somites, RNA in situ); 3 more
- hey1: (Pharyngula:Prim-25, RNA in situ); (Pharyngula:Prim-5, RNA in situ); 5 more
- dlc: (Pharyngula:Prim-5, RNA in situ); (Segmentation:26+ somites, RNA in situ); 1 more
- fgf10a: (Pharyngula:Prim-5, RNA in situ); (Pharyngula:High-pec, RNA in situ); 5 more
- tfap2a: (Pharyngula:Prim-25, RNA in situ); (Segmentation:20-25 somites, RNA in situ); 6 more
- gnb1a (G protein subunit beta 1a): (Larval:Protruding-mouth, RNA in situ); (Hatching:Long-pec, RNA in situ)
- zgc:63569: (Hatching:Long-pec, RNA in situ); (Pharyngula:High-pec, RNA in situ)
- pak1: (Pharyngula:Prim-15, RNA in situ); (Pharyngula:Prim-25, RNA in situ)
- cldn7b: (Hatching:Long-pec, RNA in situ); (Pharyngula:Prim-25, RNA in situ); 5 more
- tgfb1a: (Pharyngula:Prim-25, RNA in situ); (Segmentation:20-25 somites, RNA in situ); 3 more
- gsnb: (Pharyngula:Prim-25, RNA in situ); (Pharyngula:Prim-5, RNA in situ); 1 more
- gdf10a: (Segmentation:26+ somites, RNA in situ); (Pharyngula:Prim-25, RNA in situ); 3 more
- six1b: (Pharyngula:Prim-5, RNA in situ) PMID:23444384
- hnrnpaba: (Larval:Day 5, RNA in situ); (Larval:Protruding-mouth, RNA in situ); 1 more
- col18a1a: (Pharyngula:Prim-15, RNA in situ); (Pharyngula:Prim-25, RNA in situ)
- msi1a: (Hatching:Long-pec, RNA in situ); (Pharyngula:Prim-25, RNA in situ); 5 more
- ngfb: (Pharyngula:Prim-15, RNA in situ); (Segmentation:26+ somites, RNA in situ); 3 more
- egr2b: (Hatching:Long-pec, RNA in situ); (Pharyngula:High-pec, RNA in situ)
- bmp5: (Segmentation:20-25 somites, RNA in situ); (Pharyngula:Prim-25, RNA in situ); 3 more
- nrip1b: (Pharyngula:Prim-5, RNA in situ); (Segmentation:26+ somites, RNA in situ); 1 more
- cxcr4b: (Pharyngula:Prim-5, RNA in situ); (Pharyngula:Prim-15, RNA in situ); 5 more
- prkg1a: (Segmentation:20-25 somites, RNA in situ); (Pharyngula:Prim-5, RNA in situ); 3 more
- elmo1: (Pharyngula:Prim-5, RNA in situ); (Segmentation:26+ somites, RNA in situ); 1 more
- fzd7b: (Pharyngula:Prim-15, RNA in situ); (Segmentation:20-25 somites, RNA in situ); 5 more
- pacrg: (Hatching:Long-pec, RNA in situ); (Pharyngula:High-pec, RNA in situ)
- wu:fc24e06: (Pharyngula:Prim-5, RNA in situ); (Hatching:Long-pec, RNA in situ); 2 more
- itga3b: (Segmentation:20-25 somites, RNA in situ); (Segmentation:26+ somites, RNA in situ); 3 more
- kita: (Larval:Protruding-mouth, RNA in situ) PMID:10393121
- sb:cb1018: (Hatching:Long-pec, RNA in situ); (Pharyngula:Prim-15, RNA in situ); 5 more
- meis1a: (Pharyngula:Prim-15, RNA in situ); (Pharyngula:Prim-25, RNA in situ); 2 more
- calm2b: (Pharyngula:High-pec, RNA in situ); (Hatching:Long-pec, RNA in situ)
- clstn1: (Pharyngula:High-pec, RNA in situ); (Segmentation:26+ somites, RNA in situ); 5 more
- hsp90b1: (Segmentation:26+ somites, RNA in situ); (Pharyngula:Prim-15, RNA in situ); 5 more
- hspa5: (Pharyngula:Prim-5, RNA in situ); (Larval:Day 5, RNA in situ); 6 more
- ncam1b: (Segmentation:20-25 somites, RNA in situ); (Segmentation:26+ somites, RNA in situ); 3 more
- hmx3a: (Segmentation:26+ somites, RNA in situ); (Hatching:Long-pec, RNA in situ); 5 more
- junbb: (Pharyngula:Prim-25, RNA in situ); (Pharyngula:Prim-15, RNA in situ); 3 more
- glulb: (Larval:Day 5, RNA in situ); (Larval:Protruding-mouth, RNA in situ)
- mybbp1a: (Segmentation:26+ somites, RNA in situ); (Pharyngula:Prim-5, RNA in situ); 3 more
- krt8: (Pharyngula:Prim-25, RNA in situ); (Pharyngula:Prim-15, RNA in situ)
- cst14a.2: (Hatching:Long-pec, RNA in situ); (Pharyngula:High-pec, RNA in situ)
- marveld2b: (Hatching:Long-pec, RNA in situ); (Pharyngula:Prim-25, RNA in situ); 2 more
- fgfr1a: (Pharyngula:Prim-15, RNA in situ); (Pharyngula:Prim-25, RNA in situ); 5 more
- selenow1 (selenoprotein W, 1): (Pharyngula:High-pec, RNA in situ); (Hatching:Long-pec, RNA in situ)
- ccne1: (Segmentation:20-25 somites, RNA in situ); (Pharyngula:Prim-5, RNA in situ); 1 more
- trim33: (Pharyngula:Prim-5, RNA in situ)
- mcf2lb: (Pharyngula:Prim-15, RNA in situ); (Segmentation:20-25 somites, RNA in situ); 3 more
- krt15: (Pharyngula:Prim-25, RNA in situ); (Hatching:Long-pec, RNA in situ); 6 more
- calr: (Pharyngula:High-pec, RNA in situ); (Hatching:Long-pec, RNA in situ)
- cd276: (Pharyngula:Prim-15, RNA in situ); (Segmentation:20-25 somites, RNA in situ); 3 more
- pdcd6ip: (Pharyngula:Prim-15, RNA in situ); (Pharyngula:Prim-25, RNA in situ); 5 more
- zfp36l1b: (Segmentation:20-25 somites, RNA in situ); (Pharyngula:High-pec, RNA in situ); 6 more
- bicra: (Segmentation:26+ somites, RNA in situ); (Segmentation:20-25 somites, RNA in situ); 1 more
- aopep: (Segmentation:26+ somites, RNA in situ); (Pharyngula:Prim-5, RNA in situ); 3 more
- cyyr1: (Larval:Day 5, RNA in situ)
- cgnb: (Pharyngula:High-pec, RNA in situ); (Hatching:Long-pec, RNA in situ); 2 more
- slmapb: (Hatching:Long-pec, RNA in situ); (Pharyngula:High-pec, RNA in situ)
- fut9b.3: (Pharyngula:Prim-15, RNA in situ); (Pharyngula:Prim-25, RNA in situ)
- qki2: (Hatching:Long-pec, RNA in situ); (Pharyngula:High-pec, RNA in situ); 1 more
- trim36: (Hatching:Long-pec, RNA in situ); (Segmentation:26+ somites, RNA in situ); 3 more
- ctbp2a: (Segmentation:20-25 somites, RNA in situ); (Pharyngula:Prim-5, RNA in situ); 1 more
- dnttip2: (Segmentation:26+ somites, RNA in situ); (Pharyngula:Prim-5, RNA in situ); 3 more
- axin2: (Pharyngula:Prim-15, RNA in situ); (Segmentation:20-25 somites, RNA in situ); 3 more
- tagln3b: (Segmentation:20-25 somites, RNA in situ); (Segmentation:26+ somites, RNA in situ); 3 more
- ndrg3b: (Larval:Day 5, RNA in situ)
- eya1: (Hatching:Pec-fin, RT-PCR) PMID:15572137; (Larval:Days 7-13, RT-PCR) PMID:15572137
- arrdc1a: (Pharyngula:Prim-5, RNA in situ); (Segmentation:20-25 somites, RNA in situ); 1 more
- dact1: (Segmentation:26+ somites, RNA in situ); (Pharyngula:Prim-5, RNA in situ); 1 more
- nrip1a: (Pharyngula:Prim-5, RNA in situ); (Segmentation:20-25 somites, RNA in situ); 3 more
- epcam: (Segmentation:20-25 somites, RNA in situ); (Hatching:Long-pec, RNA in situ); 6 more
- mpzl2b: (Pharyngula:High-pec, RNA in situ); (Hatching:Long-pec, RNA in situ)
- bdnf: (Pharyngula:Prim-15, RNA in situ); (Hatching:Long-pec, RNA in situ); 2 more
- vamp8: (Pharyngula:Prim-25, RNA in situ); (Pharyngula:Prim-15, RNA in situ); 5 more
- amotl2a: (Pharyngula:Prim-5, RNA in situ); (Segmentation:20-25 somites, RNA in situ); 1 more
- txnb: (Larval:Protruding-mouth, RNA in situ) PMID:17961207
- hes1: (Pharyngula:Prim-15, RNA in situ); (Hatching:Long-pec, RNA in situ); 5 more
- slc1a3a: (Larval:Day 5, RNA in situ)
- calr3a: (Pharyngula:Prim-5, RNA in situ); (Segmentation:20-25 somites, RNA in situ); 6 more
- galnt6 (UDP-N-acetyl-alpha-D-galactosamine:polypeptide N-acetylgalactosaminyltransferase 6 (GalNAc-T6)): (Pharyngula:High-pec, RNA in situ); (Hatching:Long-pec, RNA in situ)
- llgl2: (Segmentation:26+ somites, RNA in situ); (Segmentation:20-25 somites, RNA in situ); 3 more
- pvalb8: (Hatching:Long-pec, RNA in situ); (Segmentation:20-25 somites, RNA in situ); 4 more
- foxp4: (Pharyngula:Prim-5, RNA in situ)
- smoc2: (Pharyngula:Prim-5, RNA in situ); (Segmentation:20-25 somites, RNA in situ); 1 more
- gpx1b: (Larval:Day 5, RNA in situ)
- gjb3: (Pharyngula:Prim-15, RNA in situ); (Segmentation:20-25 somites, RNA in situ); 3 more
- hoxb8a: (Segmentation:26+ somites, RNA in situ); (Segmentation:20-25 somites, RNA in situ); 1 more
- ephb4a: (Segmentation:26+ somites, RNA in situ); (Pharyngula:Prim-5, RNA in situ); 1 more
- spint1a: (Pharyngula:High-pec, RNA in situ); (Hatching:Long-pec, RNA in situ)
- echdc2 (enoyl-CoA hydratase domain containing 2): (Hatching:Long-pec, RNA in situ); (Pharyngula:High-pec, RNA in situ); 3 more
- etv4: (Pharyngula:Prim-5, RNA in situ); (Segmentation:26+ somites, RNA in situ); 3 more
- gpa33a: (Segmentation:20-25 somites, RNA in situ); (Segmentation:26+ somites, RNA in situ); 1 more
- gas2l3: (Hatching:Long-pec, RNA in situ); (Pharyngula:High-pec, RNA in situ)
- slc1a3b: (Larval:Day 5, RNA in situ) PMID:20466040
- tmem184a: (Pharyngula:Prim-15, RNA in situ); (Pharyngula:High-pec, RNA in situ); 3 more
- gpc1b: (Pharyngula:Prim-25, RNA in situ); (Hatching:Long-pec, RNA in situ); 2 more
- fuca1.1: (Hatching:Long-pec, RNA in situ); (Larval:Day 5, RNA in situ); 1 more
- pdia3: (Pharyngula:Prim-25, RNA in situ); (Pharyngula:Prim-15, RNA in situ); 2 more
- ppl: (Larval:Day 5, RNA in situ)
- bcam: (Segmentation:20-25 somites, RNA in situ); (Pharyngula:Prim-5, RNA in situ); 3 more
- her15.1: (Pharyngula:Prim-15, RNA in situ); (Pharyngula:Prim-25, RNA in situ)

Structure: lateral line system
A sensory system on the surface of the fish, consisting of small sensory patches (neuromasts) distributed in discrete lines over the body surface. The lateral line system is stimulated by local water displacements and vibrations, and detects propulsion of the fish through the water, as well as facilitating shoaling, prey capture, and predator and obstacle avoidance. (See Anatomical Atlas entry for lateral line by T. Whitfield.)
Identifier: ZFA:0000034
Synonyms: ll
Parent terms: is a sensory system; part of peripheral nervous system
Child terms with annotated genes: lateral line ganglion (184); lateral line primordium (172); neuromast (396); anterior lateral line system (91); lateral line (195); posterior lateral line system (220); lateral line nerve (21); middle lateral line system (14); protoneuromast (7); diencephalic efferent neurons to the lateral line (1); interneuromast cell (6)
